Organism: Homo sapiens
Source: Probes & Drugs

Targets (15):
- ADRA2A (adrenoceptor alpha 2A): biochemical pActivity 6.85
- DRD1 (dopamine receptor D1): biochemical pActivity 7.6
- DRD2 (dopamine receptor D2): biochemical pActivity 7.6
- DRD3 (dopamine receptor D3): biochemical pActivity 7.6
- DRD4 (dopamine receptor D4): biochemical pActivity 7.6
- DRD5 (dopamine receptor D5): biochemical pActivity 7.6
- LY96 (lymphocyte antigen 96): activator
- MRGPRX2 (MAS related GPR family member X2): cellular pActivity 5.18
- OPRD1 (opioid receptor delta 1): biochemical pActivity 7.54
- OPRD1A: cellular pActivity 6.65
- OPRD1B: cellular pActivity 5.85
- OPRK1 (opioid receptor kappa 1): biochemical pActivity 7.54
- OPRL1 (opioid related nociceptin receptor 1): biochemical pActivity 7.86
- OPRM1 (opioid receptor mu 1): biochemical pActivity 7.54
- SLC22A1 (solute carrier family 22 member 1): cellular pActivity 4.34

Compound: MORPHINE
